# infertility

Organism: Caenorhabditis elegans
Source: Alliance of Genome Resources disease annotations
Evidence codes: IEA electronic annotation

A reduced or absent capacity to reproduce.

Associated genes (14):
- atm-1 (Serine/threonine-protein kinase ATM): implicated via orthology, IEA based on Atm (Rno)
- cki-1 (Cyclin-dependent kinase inhibitor 1): implicated via orthology, IEA based on Cdkn1b (Rno)
- cki-2 (Cyclin-dependent kinase inhibitor domain-containing protein): implicated via orthology, IEA based on Cdkn1b (Rno)
- F59F5.3 (Protein kinase domain-containing protein): implicated via orthology, IEA based on Csf1r (Rno)
- gst-10 (Glutathione S-transferase P 10;glutathione transferase): implicated via orthology, IEA based on GSTM1 (Hsa)
- gst-23 (Glutathione S-transferase): implicated via orthology, IEA based on GSTM1 (Hsa)
- hsp-3 (Heat shock 70 kDa protein C): implicated via orthology, IEA based on HSPA5 (Hsa)
- hsp-4 (Endoplasmic reticulum chaperone BiP homolog;Heat shock 70 kDa protein D): implicated via orthology, IEA based on HSPA5 (Hsa)
- hsp-90 (Heat shock protein 90): implicated via orthology, IEA based on HSP90AB1 (Hsa)
- mat-3 (Cell division cycle protein 23 homolog): implicated via orthology, IEA based on Cdc23 (Mmu)
- mec-12 (Detyrosinated tubulin alpha-3 chain): implicated via orthology, IEA based on TUBA1C (Hsa), TUBA4A (Hsa)
- pab-1 (Polyadenylate-binding protein): implicated via orthology, IEA based on PABPC1L (Hsa)
- pab-2 (Polyadenylate-binding protein): implicated via orthology, IEA based on PABPC1L (Hsa)
- pch-2 (Putative pachytene checkpoint protein 2): implicated via orthology, IEA based on PCH2 (Sce)

Further genes annotated to more specific terms (96):
adt-2, air-2, asic-1, asic-2, atg-4.2, B0495.5, bet-1, C04E6.5, cap-1, ccf-1, deg-1, del-1, del-4, dmd-7, dmd-9, dpy-19, duo-1, dyf-2, dyla-1, dylt-2, enpl-1, ercc-1, F20D6.9, F32D8.14, F42C5.9,
gcna-1, gopc-1, gpx-3, gpx-4, gpx-5, H40L08.3, him-14, hrpl-1, hst-1, ift-139, ift-74, inos-1, K02E10.7, kel-10, kin-3, kin-4, laf-1, lin-53, mec-10, mec-4, mog-2, mrck-1, msh-5, mthf-1, mxl-2,
nhr-25, npp-12, parn-1, pdha-1, plc-4, pph-4.1, pph-4.2, ptp-3, R02E12.4, rba-1, rpl-10L, rsa-1, rsp-1, rsp-2, sart-3, scc-3, scpr-1, seip-1, slo-1, sma-2, snf-6, sulp-2, sulp-3, sulp-4, sulp-5,
sulp-7, sulp-8, sun-1, sws-1, T24B8.7, taf-4, taf-7.1, taf-7.2, ubc-3, unc-105, unc-59, unc-8, vbh-1, ver-1, ver-3, ver-4, zhp-1, zhp-2, zhp-3, zhp-4, znf-622

Identifier: DOID:5223
Synonyms: male and female infertility; reproductive sterility; sterility; sub-fertility; subfertility
Parent terms: is a female reproductive system disease; is a male reproductive system disease
Child terms with annotated genes: male infertility (96)
